microRNA set: regulation of pathway-restricted SMAD protein phosphorylation
Species: Homo sapiens
Database: miEAA, miRPathDB GO Biological process mature

microRNAs (6):
hsa-miR-130a-3p, hsa-miR-135b-5p, hsa-miR-199a-5p, hsa-miR-200c-3p, hsa-miR-26a-5p, hsa-miR-574-3p
